congenital disorder of glycosylation Ip
Homo sapiens, Rat Genome Database disease ontology annotations

A congenital disorder of glycosylation I that is characterized by facial dysmorphism (microcephaly, high forehead, low posterior hairline, strabismus), hypotonia, failure to thrive, intractable seizures, developmental delay, persistent vomiting and gastric bleeding and has material basis in homozygous or compound heterozygous mutation in the ALG11 gene on chromosome 13q14.

Identifier: DOID:0080567
Synonyms: ALG11-congenital disorder of glycosylation; CDG1P; congenital disorder of glycosylation 1p; congenital disorder of glycosylation, type 1P; congenital disorder of glycosylation, type Ip
Parent terms: is a congenital disorder of glycosylation type I; is a autosomal recessive disease
Evidence codes: IAGP association of genotype and phenotype

Genes annotated directly (1):
- ALG11 (ALG11 alpha-1,2-mannosyltransferase): IAGP from ClinVar; IAGP from OMIM; IAGP from ClinVar PMID:25741868; 2 more
